GO term: laminin-523 trimer
Species: Gallus gallus
Database: Gene Ontology annotations
Description: A laminin complex composed of alpha5, beta2 and gamma3 polypeptide chains.
Identifier: GO:1990340
Synonyms: laminin-15 complex; laminin-523
Parent terms: is a laminin trimer
Aspect: cellular component
Evidence codes: IEA electronic annotation

Genes annotated directly (1):
- LAMA5 (laminin subunit alpha 5): part of, IEA
